microRNA: dme-miR-312
Species: Drosophila melanogaster
Database: miRecords validated targets

Validated targets (3):
- CrebA (Cyclic-AMP response element binding protein A): PMID 15943864
- Khc-73 (Kinesin heavy chain 73): PMID 21145002
- ttk (tramtrack): PMID 15943864
